microRNA set: Zdhhc20
Species: Mus musculus
Database: miEAA, miRTarBase mature

microRNAs (11):
mmu-miR-9-5p mmu-miR-15a-5p mmu-miR-129-2-3p mmu-miR-335-3p mmu-miR-129-1-3p mmu-miR-1896 mmu-miR-3085-3p mmu-miR-301b-3p mmu-miR-3064-5p mmu-miR-30e-5p mmu-miR-136-5p
